Organism: Homo sapiens
Source: GenCC gene-disease validity submissions

Genes (1):
- ACTC1 (actin alpha cardiac muscle 1): strong (autosomal dominant, Ambry Genetics); strong (autosomal dominant, Labcorp Genetics (formerly Invitae)) PMID:10330430 PMID:10966831; definitive (autosomal dominant, G2P) PMID:10330430 PMID:10966831

Disease: hypertrophic cardiomyopathy 11
Identifier: MONDO:0012799
